Interleukin-36 pathway
Homo sapiens, miEAA, miRPathDB Reactome mature

microRNAs (2):
hsa-miR-146a-5p, hsa-miR-146b-5p
